# olfactory bulb development (GO:0021772)

Organism: Rattus norvegicus
Source: miEAA, GO Annotations indirect mature

microRNAs (3):
- rno-miR-132-3p
- rno-miR-21-5p
- rno-miR-34a-3p
